# IMP catabolic process (GO:0006204)

Organism: Homo sapiens
Source: miEAA, GO Annotations indirect mature

microRNAs (80):
- hsa-miR-1271-3p
- hsa-miR-6791-3p
- hsa-miR-6504-3p
- hsa-miR-6869-5p
- hsa-miR-4485-5p
- hsa-miR-26b-5p
- hsa-miR-6894-3p
- hsa-miR-550b-2-5p
- hsa-miR-24-3p
- hsa-miR-7856-5p
- hsa-miR-764
- hsa-miR-4537
- hsa-miR-5010-3p
- hsa-miR-6506-5p
- hsa-miR-3116
- hsa-miR-6752-3p
- hsa-miR-6131
- hsa-miR-21-5p
- hsa-miR-6729-3p
- hsa-miR-4797-5p
- hsa-miR-619-5p
- hsa-miR-4284
- hsa-miR-1914-5p
- hsa-miR-4722-3p
- hsa-miR-133a-3p
- hsa-miR-1200
- hsa-miR-6867-5p
- hsa-miR-550a-5p
- hsa-miR-4279
- hsa-miR-542-3p
- hsa-miR-7977
- hsa-miR-3663-5p
- hsa-miR-6848-3p
- hsa-miR-125a-3p
- hsa-miR-6889-3p
- hsa-miR-214-5p
- hsa-miR-6747-3p
- hsa-miR-5699-3p
- hsa-miR-6514-3p
- hsa-miR-1-3p
- hsa-miR-4324
- hsa-miR-6746-3p
- hsa-miR-5571-5p
- hsa-miR-4438
- hsa-miR-1976
- hsa-miR-4504
- hsa-miR-3922-3p
- hsa-miR-574-5p
- hsa-miR-7151-3p
- hsa-miR-124-3p
- hsa-miR-4454
- hsa-miR-6811-3p
- hsa-miR-1296-5p
- hsa-miR-6727-3p
- hsa-miR-3176
- hsa-miR-147a
- hsa-miR-544b
- hsa-miR-196a-5p
- hsa-miR-4421
- hsa-miR-23a-5p
- hsa-miR-6843-3p
- hsa-miR-335-5p
- hsa-miR-5089-5p
- hsa-miR-1295a
- hsa-miR-6829-3p
- hsa-miR-16-5p
- hsa-miR-661
- hsa-miR-193b-3p
- hsa-miR-651-3p
- hsa-miR-34a-5p
- hsa-miR-6818-5p
- hsa-miR-4477b
- hsa-miR-3934-5p
- hsa-miR-3148
- hsa-miR-498-5p
- hsa-miR-660-3p
- hsa-miR-186-5p
- hsa-miR-550a-3-5p
- hsa-miR-375-3p
- hsa-miR-23b-5p
